Gene set: PMC7022273 F2
Species: Homo sapiens
Database: Enrichr library PFOCR Pathways 2023
Study: PMC7022273
Set type: genes read from a pathway figure of a published paper
Resource: https://pfocr.wikipathways.org/

Genes (16):
ATG12, ATG14, ATG4B, ATG5, ATG7, BCL2, BNIP3, FOS, FOXO1, FOXO3, HMGB1, JUN, MAK, PLP2, RAP2B, TFEB
